Organism: Caenorhabditis elegans
Source: Gene Ontology annotations
Aspect: biological process
Evidence codes: IGI genetic interaction

Genes annotated directly (5):
- unc-6 (Netrin unc-6): involved in, IGI with slt-1 PMID:18434533
- slt-1 (Slit homolog 1 protein): involved in, IGI with clec-38 PMID:18434533; IGI with clec-38, rpm-1 PMID:18434533; IGI with unc-6 PMID:18434533; IGI with rpm-1 PMID:18434533
- sax-3 (Protein sax-3): involved in, IGI with clec-38 PMID:18434533
- rpm-1 (E3 ubiquitin-protein ligase rpm-1): involved in, IGI with slt-1 PMID:18434533; IGI with slt-1, clec-38 PMID:18434533
- clec-38 (C-type lectin domain-containing protein 38): involved in, IGI with sax-3 PMID:18434533; IGI with slt-1 PMID:18434533; IGI with slt-1, rpm-1 PMID:18434533

Further genes annotated to more specific terms (6):
cwn-1, egl-20, lin-18, mig-1, mom-5, unc-40

GO term: regulation of sensory neuron axon guidance
Any process that modulates the frequency, rate or extent of sensory neuron axon guidance.
Identifier: GO:1905489
Parent terms: is a regulation of axon guidance
Regulates: regulates sensory neuron axon guidance
Child terms with annotated genes: negative regulation of sensory neuron axon guidance (3); positive regulation of sensory neuron axon guidance (5)
